Phenotype: membrane trafficking variant
Species: Caenorhabditis elegans
Database: WormBase phenotype annotations
Description: Any variation in the directed movement of substances in a cell, from one side of a membrane to another, compared to control.
Identifier: WBPhenotype:0001833
Parent terms: is a cell physiology phenotype
Child terms with annotated genes: calcium channel modulator response variant (1); ligand gated channel activity variant (5); protein transport variant (25)

Genes whose perturbation gives this phenotype (21):
- trcs-1 (Alpha/beta hydrolase fold-3 domain-containing protein): (RNAi) WBPaper00038381
- csn-6 (COP9 signalosome complex subunit 6): (RNAi) WBPaper00038381
- 21ur-15248 (ncRNA): (allele) WBPaper00040893
- Y32F6B.5 (ncRNA): (allele) WBPaper00025137
- lpin-1 (LNS2/PITP domain-containing protein): (RNAi) WBPaper00038381
- rab-5 (small monomeric GTPase): (RNAi) WBPaper00038144
- his-68 (Histone H2A): (RNAi) WBPaper00038381
- vha-11 (V-type proton ATPase subunit C): (RNAi) WBPaper00038381
- rab-11.1 (Ras-related protein rab-11.1): (RNAi) WBPaper00038144
- his-61 (Histone H2A): (RNAi) WBPaper00038381
- his-47 (Histone H2A): (RNAi) WBPaper00038381
- his-57 (Histone H2A): (RNAi) WBPaper00038381
- ostb-1 (Dolichyl-diphosphooligosaccharide--protein glycosyltransferase 48 kDa subunit): (RNAi) WBPaper00038381
- tat-5 (Phospholipid-transporting ATPase;putative phospholipid-transporting ATPase tat-5): (RNAi) WBPaper00040428
- chat-1 (CDC50 family protein chat-1): (allele) WB:WBVar00092889
- acs-1 (Medium-chain acyl-CoA ligase ACSF2, mitochondrial): (allele) WBPaper00040893; (RNAi) WBPaper00040893
- folt-1 (Folate transporter 1): (RNAi) WBPaper00029344
- crp-1 (Cdc-42 Related Protein): (allele) WBPaper00025137; (RNAi) WBPaper00025137
- trcs-2 (TRansport of membrane to Cell Surface): (RNAi) WBPaper00038381
- chs-1 (Chitin synthase chs-1): (RNAi) WBPaper00038381
- his-65 (Histone H2A): (RNAi) WBPaper00038381

Further genes annotated to more specific terms (30):
- vha-1 (V-type proton ATPase 16 kDa proteolipid subunit c 1)
- ani-1 (Anillin-like protein 1)
- sar-1 (Small COPII coat GTPase SAR1)
- copb-2 (putative coatomer subunit beta')
- lev-10 (CUB domain-containing protein)
- sec-24.1 (Protein transport protein Sec24C)
- K12C11.1 (Peptidase M24 domain-containing protein;Xaa-Pro dipeptidase)
- unc-36 (Voltage-dependent calcium channel unc-36)
- smo-1 (Small ubiquitin-related modifier)
- icd-1 (Transcription factor BTF3 homolog)
- vha-13 (V-type proton ATPase catalytic subunit A)
- ani-2 (Anillin-like protein 2)
- vha-4 (V-type proton ATPase 21 kDa proteolipid subunit c'')
- lev-8 (AcetylCholine Receptor)
- unc-26 (Synaptojanin)
- vha-19 (V-type proton ATPase subunit S1)
- vha-9 (putative V-type proton ATPase subunit F)
- icd-2 (Nascent polypeptide-associated complex subunit alpha)
- nra-2 (Nicalin)
- vps-34 (Phosphatidylinositol 3-kinase catalytic subunit type 3)
- copb-1 (Coatomer subunit beta)
- copg-1 (Coatomer subunit gamma;putative coatomer subunit gamma)
- chc-1 (putative clathrin heavy chain 1)
- copz-1 (putative coatomer subunit zeta)
- lev-1 (Acetylcholine receptor subunit beta-type lev-1)
- eat-18 (uncharacterized protein)
- vha-2 (V-type proton ATPase 16 kDa proteolipid subunit c 3)
- snap-29 (Soluble NSF attachment protein 29)
- sec-23 (Protein transport protein SEC23)
- hid-1 (Protein HID1)
